Organism: Xenopus tropicalis
Source: Alliance of Genome Resources disease annotations
Evidence codes: IEA electronic annotation

Associated genes (1):
- cerkl (CERK like autophagy regulator): implicated via orthology, IEA based on CERKL (Hsa), Cerkl (Mmu)

Disease: retinitis pigmentosa 26
A retinitis pigmentosa that has material basis in mutation in the CERKL gene on chromosome 2q31.
Identifier: DOID:0110368
Synonyms: CERKL-RELATED DISORDER; CERKL-RELATED DISORDERS; RETINITIS PIGMENTOSA TYPE 26; RP26
Parent terms: is a autosomal recessive disease; is a retinitis pigmentosa
